FOXJ2 (forkhead box J2)
Homo sapiens, TFLink, small- and large-scale evidence

Targets (557):
AACS, ACTR3C, ACYP1, ADAR, ADAT2, ADGRG1, ADTRP, AKNA, AKT1S1, ALDH1A2, ALDOA, ANKRD42, AP2S1, AP4M1, AQP10, ARG2, ARHGAP25, ARHGAP4, ARID4A, ARID4B, ARL4A, ARMC2, ARMC3, ARMH4, ARRDC3,
ASB3, ASB7, ASTE1, ATP13A4, ATP6V0D2, ATXN7L3B, AZI2, BABAM1, BAHCC1, BAIAP3, BCO2, BDP1, BMAL1, BOP1, BRMS1, BSG, BTBD19, C17orf100, C19orf44, C2CD2L, C5AR1, CABIN1, CALR3, CAMK2D, CASP9,
CATIP, CBLL1, CBX5, CBX8, CBY1, CC2D2A, CCDC157, CCDC174, CCDC191, CCDC40, CCDC91, CD55, CDH23, CDK12, CDKL1, CENPF, CENPH, CETN2, CFAP107, CFAP126, CFAP141, CFAP210, CFAP276, CFAP298, CFAP298-TCP10L,
CFAP43, CFAP45, CFAP54, CFAP58, CFAP69, CFAP96, CFAP99, CFDP1, CHRNA7, CHST11, CIC, CIMAP1C, CIMAP3, CIMIP5, CIMIP6, CISD1, CITED2, CLCN3, CLGN, CLMP, CLPB, CMTM6, CNIH2, CNNM3, COPE,
COPS2, CPN2, CREB5, CREBL2, CRIP2, CRISP1, CRTC2, CSF1, CTU1, CYB5R4, CYTH2, DAZAP1, DCAF6, DDX23, DDX3X, DDX49, DHX40, DHX8, DIS3, DNAAF6, DNAH7, DNAI3, DNAI4, DNAI7, DNAJC16,
DNAL4, DNALI1, DRC3, DRC7, DRC8, DRC9, DSE, DSTYK, DTWD1, DUS3L, DUSP1, DUSP10, DUSP16, DYNC1I2, DYNLT1, DYNLT4, DYRK1A, DYRK1B, DYRK2, DYRK3, ECT2, EFCAB11, EFHB, EFHC1, EFHC2,
EFHD2, EHD1, EIF2D, ELAPOR1, EMC3, ENY2, EPB41, EPHB6, ERCC1, ERG28, ERICH6, ERLEC1, ESYT1, ETFRF1, ETV1, EVI5, FAAP20, FAM13A, FAM185A, FAM227A, FAM227B, FAM229B, FAM76A, FAM81B, FAM8A1,
FBXO32, FEM1A, FGGY, FGR, FHL1, FMR1, FOS, FOSB, FOXJ1, FOXO6, FPGT, FUZ, FYB2, GABARAPL1, GAL3ST4, GALK2, GART, GDF15, GEMIN6, GET1, GET3, GGPS1, GLG1, GNAS, GNL1,
GOLGA5, GOLGB1, GRK4, GSE1, H1-0, H4C1, HBP1, HDGF, HECTD1, HES1, HEXIM1, HIBADH, HIPK1, HM13, HMBOX1, HNRNPF, HNRNPUL1, HSF1, HSP90B1, HTR5A, IDS, IFRD2, IFT122, IFT20, IFT56,
IGHV3-35, IK, IL5RA, ILF3, ING3, INTS1, INTS9, IP6K2, IPO13, IQGAP2, IRF2BPL, ISYNA1, JMJD1C, JUND, KAZN, KCND2, KCNMB2, KCNRG, KDM5B, KIF27, KIF9, KIZ, KLF13, KLF2, KLF4,
KLHL18, KLHL23, KLHL24, KMT5C, KNCN, KPNA6, KRT19, KRT8, L3MBTL2, LAMTOR2, LCORL, LEMD2, LINS1, LMNA, LOC100505841, LOC112694756, LRGUK, LRRC23, LRRC27, LRRC71, LRRC74B, LRRIQ3, LYPLA2, MAFK, MAK,
MAML3, MAP4K3, MAPRE3, MARCHF8, MBD4, MBOAT4, MBTPS1, MBTPS2, MDH1, MED25, MED31, MET, MICOS13, MIER1, MINDY1, MKRN3, MLF1, MLLT1, MLXIPL, MNS1, MOK, MPC2, MPND, MRPL24, MRPL58,
MRPS14, MRPS21, MTX1, MVB12A, MYADM, MYL3, MZF1, NAA20, NBAS, NCOA5, NCOR2, NDRG4, NDUFA2, NDUFAB1, NEBL, NEK11, NFATC1, NFATC2, NFE2, NFIA, NKAP, NLK, NOD2, NOP14, NPIPB2,
NR4A2, NRM, NRP2, NSDHL, NSFL1C, NUBPL, NUDCD1, NUDT13, NUF2, NUP62CL, NUPR1, OAZ2, OPA1, OSR2, OTOS, OTUD5, P4HB, PACRG, PANK4, PCGF5, PCSK6, PDE4C, PER1, PES1, PEX3,
PFDN6, PHF8, PHKG1, PHOSPHO2, PIBF1, PIGL, PIK3CA, PIK3R2, PIM1, PIP4P1, PLEKHF2, PMFBP1, PPAN, PPIL6, PPOX, PPP1R12C, PPP1R15A, PPP1R15B, PPP1R3E, PPP2R3C, PQBP1, PRKAB1, PRKCSH, PRKN, PRORP,
PRR3, PRUNE1, PSTPIP2, PTCH1, QTRT2, RABGAP1L, RAPGEF2, RARA, RASSF4, RBM23, RBM45, RC3H1, REPIN1, RERE, RFC5, RFX1, RFX2, RFX3, RGL2, RGS5, RHOD, RIBC1, RMND5A, RNF130, RPGR,
RPL35A, RPRD1B, RPS6KA5, RRM2B, RRP12, RSPH4A, RSRC1, SARAF, SDHC, SELENOP, SERPINE1, SETD5, SF3A1, SF3B5, SFR1, SGPL1, SIAE, SIK3, SIRT1, SLC16A1, SLC22A11, SLC25A14, SLC38A2, SLC44A1, SLC60A2,
SLC6A12, SLC7A11, SMC1A, SMG7, SMPD2, SNRPE, SNX29, SPA17, SPAG1, SPAG8, SPINK4, SPNS1, SRFBP1, SRSF7, SSBP1, SSBP4, ST18, ST7, STAG2, STAP2, STAT6, STAU2, STK3, STK32C, STK40,
STRA6, STRIP1, SUMO3, SUN1, SUN2, SYNE2, TACO1, TAGLN2, TAPBP, TARS1, TBC1D16, TBC1D17, TBL1X, TCEA2, TCEANC, TCP11L2, TDP1, TEKT1, TENT5C, TFAM, TFAP4, TGIF1, THADA, THBS3, TIMM17B,
TIMM44, TIPARP, TLCD3B, TMED10, TMEM115, TMEM139, TMEM212, TMEM67, TNFAIP1, TNNI3K, TOM1L2, TOR1A, TOR2A, TPPP3, TRAM1, TREX1, TSLIG3C, TSPYL1, TTLL5, TUBB4B, TUBE1, TUFT1, TXNDC11, TXNIP, UACA,
UBE2O, UBE2Z, UBE3C, UBL7, UBQLN4, UBXN10, UBXN11, UFSP2, UPRT, USP2, USP49, VRK3, VTA1, WBP1, WBP2, WDPCP, WDR46, WDR77, WHRN, YBX3, YIPF4, YJU2, YLPM1, YTHDC1, YWHAE,
ZBBX, ZBTB35, ZC2HC1C, ZC3H10, ZCWPW2, ZDHHC1, ZDHHC14, ZFP36L1, ZFP36L2, ZFR, ZFYVE28, ZMYND10, ZNF165, ZNF3, ZNF324, ZNF350, ZNF395, ZNF440, ZNF473, ZNF474, ZNF487, ZNF497, ZNF510, ZNF511, ZNF511-PRAP1,
ZNF584, ZNF585A, ZNF585B, ZNF837, ZSCAN18, ZSCAN31, ZSWIM8
